# CAR10 (ADAM metallopeptidase domain 12)

Organism: Homo sapiens
Source: LncTarD

Positively regulated targets (3):
- EGFR (epidermal growth factor receptor): Lung cancer, cell proliferation(+);tumorigenesis(+); PMID 27322209
- RAB3D (RAB3D, member RAS oncogene family): Melanoma, ceRNA(miR-125b-5p), cell proliferation(+);cell migration(+);cell invasion(+); PMID 32636644
- PDPK1 (3-phosphoinositide dependent protein kinase 1): Cervical cancer, ceRNA(miR-125b-5p), cell migration(+);apoptosis process(-);cancer progression(+); PMID 32025520

Targets, other relation (1):
- YBX1 (Y-box binding protein 1): Lung cancer, protein stability, cell proliferation(+);tumorigenesis(+); PMID 27322209
